Organism: Homo sapiens
Source: MSigDB 2026.2.Hs, GO biological process

Members (52):
ABCB10, CPT1A, CPT1B, CPT2, DNAJC15, DNAJC19, DNLZ, GRPEL1, GRPEL2, HSP90AA1, HSPA4, HSPA9, MPC1, MPC1L, MPC2, PAM16, ROMO1, SAMM50, SFXN1, SFXN2, SFXN3, SFXN4, SFXN5, SLC25A15, SLC25A2,
SLC25A20, SLC25A29, SLC25A38, SLC25A39, SLC25A40, THRSP, TIMM17A, TIMM17B, TIMM21, TIMM23, TIMM23B, TIMM44, TIMM50, TOMM20, TOMM20L, TOMM22, TOMM34, TOMM40, TOMM40L, TOMM7, TOMM70, UCP1, UCP2, UCP3, VDAC1,
VDAC2, VDAC3

Gene list: GOBP_MITOCHONDRIAL_TRANSMEMBRANE_TRANSPORT
mitochondrial transmembrane transport
Exact source: GO:1990542
